post-translational protein targeting to endoplasmic reticulum membrane
Drosophila melanogaster, Gene Ontology annotations

The targeting of proteins to a membrane that occurs after their translation. Some secretory proteins exhibit posttranslational transport into the endoplasmic reticulum (ER) lumen: they are synthesized in their entirety on free cytosolic ribosomes and then released into the cytosol, where they are bound by chaperones which keep them in an unfolded state, and subsequently are translocated across the ER membrane.

Identifier: GO:0006620
Synonyms: posttranslational endoplasmic reticulum membrane targeting; posttranslational endoplasmic reticulum protein-membrane targeting; posttranslational protein endoplasmic reticulum membrane targeting; posttranslational protein targeting to endoplasmic reticulum membrane; posttranslational protein targeting to ER membrane; SRP-independent endoplasmic reticulum protein-membrane targeting
Parent terms: is a protein targeting to membrane; is a protein targeting to ER
Child terms with annotated genes: post-translational protein targeting to membrane, translocation (8)
Aspect: biological process
Evidence codes: IBA biological aspect of ancestor; IEA electronic annotation

Genes annotated directly (3):
- CG7215 (uncharacterized protein): involved in, IEA; IBA
- Sec63 (Secretory 63): involved in, IBA
- Sgt (small glutamine-rich tetratricopeptide containing protein): involved in, IBA

Further genes annotated to more specific terms (7):
CG8860 Sec71 Trp1 Sec61alpha Sec61beta Sec61gamma CG13426
